Cytoprotection by HMOX1
Homo sapiens, Harmonizome dataset Reactome Pathways 2024

Link: https://reactome.org/PathwayBrowser/#/R-HSA-9707564
Set type: pathway
Association: protein-pathway associations from curated pathways
Measurement: association by literature curation

Genes (56):
- ABCC1 (ATP binding cassette subfamily C member 1 (ABCC1 blood group))
- ALB (albumin)
- BACH1 (BTB domain and CNC homolog 1)
- BLVRA (biliverdin reductase A)
- BLVRB (biliverdin reductase B)
- CARM1 (coactivator associated arginine methyltransferase 1)
- CHD9 (chromodomain helicase DNA binding protein 9)
- COX4I1 (cytochrome c oxidase subunit 4I1)
- COX4I2 (cytochrome c oxidase subunit 4I2)
- COX5A (cytochrome c oxidase subunit 5A)
- COX5B (cytochrome c oxidase subunit 5B)
- COX6A1 (cytochrome c oxidase subunit 6A1)
- COX6A2 (cytochrome c oxidase subunit 6A2)
- COX6B1 (cytochrome c oxidase subunit 6B1)
- COX6B2 (cytochrome c oxidase subunit 6B2)
- COX6C (cytochrome c oxidase subunit 6C)
- COX7A1 (cytochrome c oxidase subunit 7A1)
- COX7A2 (cytochrome c oxidase subunit 7A2)
- COX7A2L (cytochrome c oxidase subunit 7A2 like)
- COX7B (cytochrome c oxidase subunit 7B)
- COX7C (cytochrome c oxidase subunit 7C)
- COX8A (cytochrome c oxidase subunit 8A)
- COX8C (cytochrome c oxidase subunit 8C)
- COXFA4 (cytochrome c oxidase associated subunit FA4)
- CREBBP (CREB binding lysine acetyltransferase)
- CYCS (cytochrome c, somatic)
- FABP1 (fatty acid binding protein 1)
- HBA1 (hemoglobin subunit alpha 1)
- HBB (hemoglobin subunit beta)
- HDAC3 (histone deacetylase 3)
- HELZ2 (helicase with zinc finger 2)
- HIGD1C (HIG1 hypoxia inducible domain family member 1C)
- HM13 (histocompatibility minor 13)
- HMOX1 (heme oxygenase 1)
- HMOX2 (heme oxygenase 2)
- MAFK (MAF bZIP transcription factor K)
- MED1 (mediator complex subunit 1)
- NCOA1 (nuclear receptor coactivator 1)
- NCOA2 (nuclear receptor coactivator 2)
- NCOA6 (nuclear receptor coactivator 6)
- NCOR1 (nuclear receptor corepressor 1)
- NCOR2 (nuclear receptor corepressor 2)
- NFE2L2 (NFE2 like bZIP transcription factor 2)
- NLRP3 (NLR family pyrin domain containing 3)
- PPARA (peroxisome proliferator activated receptor alpha)
- PTK6 (protein tyrosine kinase 6)
- RXRA (retinoid X receptor alpha)
- SIN3A (SIN3 transcription regulator family member A)
- SIN3B (SIN3 transcription regulator family member B)
- SMARCD3 (SWI/SNF related BAF chromatin remodeling complex subunit D3)
- STAP2 (signal transducing adaptor family member 2)
- STAT3 (signal transducer and activator of transcription 3)
- TBL1X (transducin beta like 1 X-linked)
- TBL1XR1 (TBL1X/Y related 1)
- TGS1 (trimethylguanosine synthase 1)
- TXNIP (thioredoxin interacting protein)
